MIS12
Homo sapiens, miEAA, miRTarBase mature

microRNAs (5):
hsa-miR-10a-5p, hsa-miR-16-5p, hsa-miR-192-5p, hsa-miR-215-5p, hsa-miR-32-5p
